Relations of Homo sapiens LINC00537 in curated interaction databases, through Pathway Commons

LINC00537 interacts with DDX39A (BioGRID) [PMID 32393512].